Organism: Xenopus laevis
Source: Gene Ontology annotations
Aspect: molecular function
Evidence codes: IEA electronic annotation

Genes annotated directly (2):
- ckap5.S (cytoskeleton associated protein 5 S homeolog): enables, IEA
- ckap5.L (cytoskeleton associated protein 5 L homeolog): enables, IEA

GO term: microtubule plus end polymerase activity
Catalysis of the transfer of tubulin dimers to the plus end of a microtubule. The reaction is reversible depending on the availability of dimers.
Identifier: GO:0061863
Parent terms: is a transferase activity; is a catalytic activity, acting on a protein
